Organism: Homo sapiens
Source: Human Phenotype Ontology gene annotations

Genes with this phenotype in their diseases (1):
- IFT56 (intraflagellar transport 56): biliary, renal, neurologic, and skeletal syndrome (OMIM:619534, 1/6)

Phenotype: Tracheal bronchus
Aberrant or accessory bronchus supplying the upper lobe originating from the lateral wall of the trachea. The tracheal bronchus is more commonly right-sided, has a variable length and may be blind-ended. Two common types of tracheal bronchus are: supernumerary and displaced.
Identifier: HP:0033614
Parent terms: is a Abnormal bronchus morphology
